MDA-MB-453
Homo sapiens, Enrichr library DepMap CRISPR GeneDependency CellLines 2023

Set type: genes whose CRISPR knockout reduces the fitness of a cancer cell line
Resource: https://depmap.org/

Genes (472):
AARS2, ABCA2, ABHD11, ACAD9, ADSS2, AHCYL1, ALAD, ANKRD65, ARRDC1, ATIC, ATMIN, ATP5MC1, ATP5ME, ATP5MG, ATP5PO, BCS1L, BMF, BRAT1, BRCA1, BRMS1, BTAF1, BTBD17, C17orf58, C4orf46, CA5A,
CACNA1B, CAD, CAMLG, CARS2, CATSPERQ, CCDC184, CCDC51, CDC42SE1, CDK13, CEND1, CEP112, CEP131, CEP43, CHKA, CHMP1A, CIAO2A, CIMIP2A, CIT, CNIH4, CNN2, COA3, COA6, COA7, COASY, COIL,
COQ2, COQ7, COX10, COX11, COX18, COX4I1, COX5B, COX6B1, COX6C, COXFA4, CPOX, CR1L, CRAMP1, CRHR1, CRYGD, CS, CSDE1, CSH2, CTAGE9, CYC1, DDX28, DHODH, DHX30, DIAPH1, DLD,
DPP7, DVL1, DYNLT2B, E2F1, EARS2, ECSIT, EDC4, EED, EEF1A1, ELL3, ENSA, EP300, ERBB2, ERBB3, EXOC8, FAAP20, FADD, FADS6, FAM168A, FAM50A, FARS2, FASTKD5, FBLIM1, FBXL6, FCGR1A,
FDX1, FGFR4, FKBP1A, FOXA1, FOXK1, FOXRED1, FPGS, FUCA1, GART, GATA3, GATC, GCSH, GFM1, GJA3, GLRX5, GLTP, GPIHBP1, GPR142, GRAP, GRHL2, GRSF1, GSDMA, GSDMB, H2AC25, H2AC8,
H2BC26, H3-4, H4C1, HAPLN2, HARS2, HEATR3, HECTD1, HID1, HIGD2A, HMBS, HNRNPR, HSD17B10, HSP90AA1, IBA57, ICMT, IDH3A, IFITM2, IKBKG, IMPDH2, INS, INTS10, INTS13, INTS14, INTS15, INTS4,
IPPK, IREB2, IRX3, ISCA1, JAZF1, JPT1, KCTD2, KDM6A, KDSR, KEAP1, KIAA2013, KIF18B, KIF19, KIFBP, KLF16, KLF7, KLHDC8A, KMT2C, KMT2D, KMT5B, KRT8, KRTAP10-9, KRTAP21-1, KRTAP5-1, KRTAP5-3,
LAGE3, LARS2, LCE1F, LCE2C, LCN10, LCN15, LCN6, LCN8, LEMD2, LIAS, LIG1, LIMD2, LIPT1, LLPH, LRRC37A3, LST1, LTF, LYPD2, MAFF, MBTPS2, MDH2, METTL17, MICOS10, MIEN1, MIF4GD,
MINDY2, MOG, MRGPRX3, MRM2, MRM3, MRPL12, MRPL14, MRPL15, MRPL16, MRPL17, MRPL18, MRPL19, MRPL2, MRPL20, MRPL23, MRPL24, MRPL28, MRPL3, MRPL44, MRPL46, MRPL47, MRPL48, MRPL50, MRPL51, MRPL58,
MRPL9, MRPS18B, MRPS18C, MRPS2, MRPS25, MRPS26, MRPS28, MRPS31, MRPS35, MRPS6, MRPS9, MT2A, MTERF4, MTFMT, MTG1, MTRF1L, MUC20, MXRA7, MYBL2, MZT2A, NAA35, NAMPT, NARS2, NDE1, NDUFA1,
NDUFA10, NDUFA2, NDUFA5, NDUFA6, NDUFA8, NDUFA9, NDUFAF3, NDUFAF4, NDUFAF5, NDUFAF6, NDUFAF7, NDUFB1, NDUFB11, NDUFB2, NDUFB4, NDUFB5, NDUFB6, NDUFB8, NDUFC1, NDUFS1, NDUFS2, NDUFS3, NDUFS7, NDUFV1, NDUFV2,
NFATC2IP, NFE2L3, NFIA, NFKBIE, NME2, NMNAT1, NOXA1, NPB, NPM1, NRARP, NSMF, NSUN4, NT5C, NUTM2A, OBSL1, OR10A4, OR2T2, OR6C6, OTOP2, P3H3, PABIR1, PARS2, PC, PCGF1, PDCD6,
PDCD6IP, PDE12, PDHA1, PDHB, PDSS1, PDSS2, PDZD4, PEF1, PET117, PFAS, PI4KB, PIGH, PIGY, PIK3CA, PITPNM1, PITRM1, PLEC, PLEKHM1, PLEKHN1, POGZ, POLG, PPARGC1B, PPCDC, PPFIA4, PPIB,
PRDM10, PRORP, PRR29, PRR7, PSMD9, PSMG1, PSTK, PTAR1, PTCD1, PYM1, PYURF, QRICH1, QRSL1, RAB11A, RAB35, RAB37, RAB6A, RARS2, RBM33, RBM47, RCC1L, RCOR1, RFK, RHBDL1, RHPN1,
RING1, RMI2, RNF123, RNF168, RPIA, RPL13A, RPL15, RPL21, RPL23A, RPL35A, RPL36A, RPL6, RPL7L1, RPS10, RPS2, RPSA, RPUSD3, RPUSD4, RRAD, RREB1, RRN3, RSAD1, RTN4IP1, SCNM1, SCO1,
SDHA, SDHAF1, SDHB, SEC31A, SEPHS1, SERINC4, SH3BP5L, SIMC1, SLC16A5, SLC25A11, SLC25A19, SLC25A22, SLC25A26, SLC25A28, SLC25A41, SLC25A51, SLC29A2, SLC31A1, SLC38A12, SLC3A2, SLC4A7, SMG1, SMIM3, SNRPD3, SNX22,
SOWAHC, SP1, SPDEF, SPMIP6, SPRR1B, SSBP1, SSH2, STX4, STXBP3, SUMO2, SURF1, SUZ12, SVBP, TACC3, TADA3, TAF1D, TAF5L, TAF6L, TAFAZZIN, TBC1D28, TEFM, TEPSIN, TFAP2A, TIMMDC1, TKT,
TMEM276, TMEM94, TNNT2, TOR2A, TOR4A, TOX4, TRAF2, TRIM61, TRIT1, TRPS1, TSGA10IP, TSPYL5, TUBB4B, TUFM, TWNK, TXNRD1, TYRO3, TYW1B, UBA5, UBC, UBE2H, UBE2O, UBL4A, UFM1, UMPS,
UQCR10, UQCR11, UQCRB, UQCRQ, USP17L13, VCF2, VOPP1, VPS4B, WARS2, WDR26, WDR36, WDR48, WDR70, WDR73, WDR83OS, XYLT2, YWHAZ, ZBTB7A, ZBTB7B, ZDHHC19, ZNF593, ZNF689
